GO term: potassium channel regulator activity
Species: Gallus gallus
Database: Gene Ontology annotations
Description: Binds to and modulates the activity of a potassium channel.
Identifier: GO:0015459
Synonyms: potassium channel gating activity
Parent terms: is a ion channel regulator activity
Child terms with annotated genes: potassium channel inhibitor activity (7); potassium channel activator activity (5)
Aspect: molecular function
Evidence codes: IBA biological aspect of ancestor; IDA direct assay; IEA electronic annotation; ISS sequence or structural similarity

Genes annotated directly (6):
- A0A8V0YDX3: enables, IEA
- ARPP19 (cAMP regulated phosphoprotein 19): enables, ISS
- DLG1 (discs large MAGUK scaffold protein 1): enables, IEA
- KCNAB1 (potassium voltage-gated channel subfamily A member regulatory beta subunit 1): enables, ISS; IBA
- KCNG2 (potassium voltage-gated channel modifier subfamily G member 2): enables, IDA PMID:12060745; ISS; IBA; IEA
- YWHAE (tyrosine 3-monooxygenase/tryptophan 5-monooxygenase activation protein epsilon): enables, IEA

Genes annotated directly: enables, IBA; IEA (12):
- AKAP9 (A-kinase anchoring protein 9)
- KCNAB2 (potassium voltage-gated channel subfamily A regulatory beta subunit 2)
- KCNE1 (potassium voltage-gated channel subfamily E regulatory subunit 1)
- KCNE2 (potassium voltage-gated channel subfamily E regulatory subunit 2)
- KCNE5 (potassium voltage-gated channel subfamily E regulatory subunit 5)
- KCNG1 (potassium voltage-gated channel modifier subfamily G member 1)
- KCNG3 (potassium voltage-gated channel modifier subfamily G member 3)
- KCNG4 (potassium voltage-gated channel modifier subfamily G member 4)
- KCNIP2 (potassium voltage-gated channel interacting protein 2)
- KCNIP4 (potassium voltage-gated channel interacting protein 4)
- KCNS1 (potassium voltage-gated channel modifier subfamily S member 1)
- KCNS2 (potassium voltage-gated channel modifier subfamily S member 2)

Genes annotated directly: enables, IBA (15):
- DPP10 (dipeptidyl peptidase like 10)
- KCNB1 (potassium voltage-gated channel subfamily B member 1)
- KCNB2 (potassium voltage-gated channel subfamily B member 2)
- KCNE3 (potassium voltage-gated channel subfamily E regulatory subunit 3)
- KCNE4 (potassium voltage-gated channel subfamily E regulatory subunit 4)
- KCNF1 (potassium voltage-gated channel modifier subfamily F member 1)
- KCNIP3 (potassium voltage-gated channel interacting protein 3)
- KCNMB1 (potassium calcium-activated channel subfamily M regulatory beta subunit 1)
- KCNMB2 (potassium calcium-activated channel subfamily M regulatory beta subunit 2)
- KCNMB4 (potassium calcium-activated channel subfamily M regulatory beta subunit 4)
- KCNS3 (potassium voltage-gated channel modifier subfamily S member 3)
- KCNV2 (potassium voltage-gated channel modifier subfamily V member 2)
- LOC107055327 (potassium voltage-gated channel subfamily V member 2-like)
- SGK1 (serum/glucocorticoid regulated kinase 1)
- SGK3 (serum/glucocorticoid regulated kinase family, member 3)

Further genes annotated to more specific terms (11):
LRRC26, CAV1, WNK4, FHL1, LRRC55, SPINK5, WNK2, LRRC52, ENSA, WNK1, NEDD4
